Set: GOBP_TOXIN_METABOLIC_PROCESS
Species: Mus musculus
Database: MSigDB 2026.2.Mm, GO biological process
Description: toxin metabolic process
Exact source: GO:0009404

Members (15):
- Abcg2 (ATP binding cassette subfamily G member 2 (Junior blood group))
- Akr7a5 (aldo-keto reductase family 7, member A5)
- Arl1 (ADP-ribosylation factor-like 1)
- As3mt (arsenite methyltransferase)
- Cyp1a1 (cytochrome P450, family 1, subfamily a, polypeptide 1)
- Cyp1a2 (cytochrome P450, family 1, subfamily a, polypeptide 2)
- Cyp1b1 (cytochrome P450, family 1, subfamily b, polypeptide 1)
- Cyp2w1 (cytochrome P450, family 2, subfamily w, polypeptide 1)
- Fmo1 (flavin containing monooxygenase 1)
- Fmo2 (flavin containing monooxygenase 2)
- Gsta3 (glutathione S-transferase, alpha 3)
- N6amt1
- Nfe2l2 (nuclear factor, erythroid derived 2, like 2)
- Pam (peptidylglycine alpha-amidating monooxygenase)
- Prkce (protein kinase C, epsilon)
